Organism: Caenorhabditis elegans
Source: Gene Ontology annotations
Aspect: molecular function
Evidence codes: IBA biological aspect of ancestor; IEA electronic annotation

Genes annotated directly (1):
- B0228.7: enables, IEA; IBA

GO term: S-methyl-5-thioadenosine phosphorylase activity
Catalysis of the reaction: 5'-methylthioadenosine + phosphate = adenine + 5-methylthio-D-ribose 1-phosphate.
Identifier: GO:0017061
Synonyms: 5'-methylthioadenosine phosphorylase activity
Parent terms: is a purine-nucleoside phosphorylase activity
